Organism: Homo sapiens
Source: miEAA, NPInter mature

microRNAs (8):
- hsa-miR-141-3p
- hsa-miR-146a-3p
- hsa-miR-146b-3p
- hsa-miR-200a-3p
- hsa-miR-331-3p
- hsa-miR-340-3p
- hsa-miR-425-3p
- hsa-miR-495-3p

microRNA set: NBPF10
